GO term: transporter activator activity
Species: Drosophila melanogaster
Database: Gene Ontology annotations
Description: Binds to and increases the activity of a transporter.
Identifier: GO:0141109
Parent terms: is a molecular function activator activity; is a transporter regulator activity
Child terms with annotated genes: channel activator activity (4)
Aspect: molecular function
Evidence codes: IDA direct assay; IMP mutant phenotype

Genes annotated directly (2):
- JhI-21 (Juvenile hormone Inducible-21): enables, IDA (has input CD98hc) PMID:19335336
- sra (sarah): enables, IMP (has input sesB; part of positive regulation of mitochondrial membrane permeability; occurs in mitochondrial matrix) PMID:16222229

Further genes annotated to more specific terms (4):
Seipin, qvr, Hk, Sol1
